Hepatotoxicity
Homo sapiens, miEAA, TAM Function precursor

microRNAs (6):
- hsa-mir-34a
- hsa-mir-214
- hsa-mir-942
- hsa-mir-21
- hsa-mir-122
- hsa-mir-192
